Organism: Homo sapiens
Source: CellMarker 2.0
Tissue: Liver
Condition: Hepatocellular Cancer

Marker genes (2):
- PTPRC (protein tyrosine phosphatase receptor type C): reported as CD45; experiment (PMID 31227589)
- FOXP3 (forkhead box P3): experiment (PMID 31227589)

Cell type: Immune cell, Liver, Hepatocellular Cancer
Cell Ontology: CL:0000738
Papers: Integrated multiomic analysis reveals comprehensive tumour heterogeneity and novel immunophenotypic classification in hepatocellular carcinomas. Gut 2019 (PMID 31227589)
